structural molecule activity
Xenopus laevis, Gene Ontology annotations

The action of a molecule that contributes to the structural integrity of a complex.

Identifier: GO:0005198
Parent terms: is a molecular_function
Child terms with annotated genes: structural constituent of ribosome (198); structural constituent of cytoskeleton (43); extracellular matrix structural constituent (25); structural constituent of eye lens (8); structural constituent of bone (1); structural constituent of muscle (1); structural constituent of nuclear pore (13); structural constituent of myelin sheath (4); structural constituent of chromatin (30); protein complex scaffold activity (3)
Aspect: molecular function
Further genes annotated only to more specific terms: 325
Evidence codes: IEA electronic annotation; ISS sequence or structural similarity

Genes annotated directly (3):
- igf1r.S (insulin like growth factor 1 receptor S homeolog): enables, ISS
- popdc1.S (popeye domain cAMP effector 1 S homeolog): enables, ISS
- popdc1.L (popeye domain cAMP effector 1 L homeolog): enables, ISS

Genes annotated directly: enables, IEA (116):
- krt51.L (keratin 51 L homeolog)
- krt17.S (keratin 17 S homeolog)
- krt57.L (keratin 57 L homeolog)
- sntg1.L (syntrophin gamma 1 L homeolog)
- myom1.L (myomesin 1 L homeolog)
- cldn17.3.L (claudin 17 gene 3 L homeolog)
- cldn6.2.S (claudin 6, gene 2 S homeolog)
- cldn34.S (claudin 34 S homeolog)
- cldn5.L (claudin 5 (transmembrane protein deleted in velocardiofacial syndrome) L homeolog)
- copg2.S (COPI coat complex subunit gamma 2 S homeolog)
- cldn22.L (claudin 22 L homeolog)
- epb41.S (erythrocyte membrane protein band 4.1 S homeolog)
- copa.S (COPI coat complex subunit alpha S homeolog)
- cldn14.S (claudin 14 S homeolog)
- krt12.4.S (Keratin 12, gene 4 S homeolog)
- epb41l2.L (erythrocyte membrane protein band 4.1-like 2 L homeolog)
- cldn3.L (claudin 3 L homeolog)
- cldn17.L (claudin 17 gene 1 L homeolog)
- sec13.L (SEC13 homolog, nuclear pore and COPII coat complex component L homeolog)
- neff1.L (neuronal intermediate filament family member 1 L homeolog)
- epb41.L (erythrocyte membrane protein band 4.1 L homeolog)
- cldn1.L (claudin 1 L homeolog)
- cldn2.L (claudin 2 L homeolog)
- copb2.L (COPI coat complex subunit beta 2 L homeolog)
- krt12.2.S (keratin 12, gene 2 S homeolog)
- cldn6.2.L (claudin 6, gene 2 L homeolog)
- cldn5.S (claudin 5 (transmembrane protein deleted in velocardiofacial syndrome) S homeolog)
- cldn4.L (claudin 4 L homeolog)
- snta1.L (syntrophin, alpha 1 L homeolog)
- prph.S (peripherin S homeolog)
- sntg2.L (syntrophin, gamma 2 L homeolog)
- nefm.L (neurofilament medium chain L homeolog)
- cldn11.S (claudin 11 (oligodendrocyte transmembrane protein) S homeolog)
- cldn1.S (claudin 1 S homeolog)
- krt18.3.L (keratin 18, gene 3 L homeolog)
- cldn18.L (claudin 18 L homeolog)
- sec13.S (SEC13 homolog, nuclear pore and COPII coat complex component S homeolog)
- sntb2.L (syntrophin, beta 2 (dystrophin-associated protein A1, 59kDa, basic component 2) L homeolog)
- krt12.6.L (keratin 12, gene 6 L homeolog)
- krt18.S (keratin 18, type I, gene 1 S homeolog)
- cldn22.S (claudin 22 S homeolog)
- copa.L (COPI coat complex subunit alpha L homeolog)
- vcl.S (vinculin S homeolog)
- cldn8.L (claudin 8, gene 1 L homeolog)
- krt20.S (keratin 20 S homeolog)
- krt12.6.S (keratin 12, gene 6 S homeolog)
- cldn19.L (claudin 19 L homeolog)
- seh1l.L (SEH1 like nucleoporin L homeolog)
- sntb2.S (syntrophin, beta 2 (dystrophin-associated protein A1, 59kDa, basic component 2) S homeolog)
- cldn4.S (claudin 4 S homeolog)
- krt12.5.S (keratin 12, gene 5 S homeolog)
- krt12.2.L (keratin 12, gene 2 L homeolog)
- myom1.S (myomesin 1 S homeolog)
- ctnna2.S (catenin alpha 2 S homeolog)
- krt20.L (keratin 20 L homeolog)
- cldn19.S (claudin 19 S homeolog)
- ouro2.L (ouroboros 2 L homeolog)
- cldn15.2.L (claudin 15, gene 2 L homeolog)
- cltc.S (clathrin, heavy chain (Hc) S homeolog)
- cldn14.L (claudin 14 L homeolog)
- krt15.2.L (keratin 15, type I gene 2 L homeolog)
- cldn10.L (claudin 10 L homeolog)
- cltc.L (clathrin, heavy chain (Hc) L homeolog)
- krt23.S (keratin 23 S homeolog)
- lad1.S (ladinin 1 S homeolog)
- cltb.S (clathrin, light chain B S homeolog)
- krt19.L (keratin 19 L homeolog)
- krt12.4.L (Keratin 12, gene 4 L homeolog)
- cldn6.L (claudin 6, gene 1 L homeolog)
- myom2.S (myomesin 2 S homeolog)
- cltcl1.S (clathrin heavy chain like 1 S homeolog)
- nefm.S (neurofilament medium chain S homeolog)
- krt50.S (keratin 50 S homeolog)
- krt17.L (keratin 17 L homeolog)
- sntb1.L (syntrophin, beta 1 (dystrophin-associated protein A1, 59kDa, basic component 1) L homeolog)
- copb1.S (COPI coat complex subunit beta 1 S homeolog)
- krt70.L (keratin 70 L homeolog)
- myom2.L (myomesin 2 L homeolog)
- krt18.3.S (keratin 18, gene 3 S homeolog)
- cldn11.L (claudin 11 (oligodendrocyte transmembrane protein) L homeolog)
- ctnna2.L (catenin alpha 2 L homeolog)
- ctnna1.S (catenin alpha 1 S homeolog)
- clta.L (clathrin light chain A L homeolog)
- copb2.S (COPI coat complex subunit beta 2 S homeolog)
- cldn7.L (claudin 7 L homeolog)
- krt15.S (keratin 15, gene 1 S homeolog)
- cldn17.S (claudin 17 gene 1 S homeolog)
- cldn16.S (claudin 16 S homeolog)
- clta.S (clathrin light chain A S homeolog)
- ctnna1.L (catenin alpha 1 L homeolog)
- krt53.S (keratin 53 S homeolog)
- cltb.L (clathrin, light chain B L homeolog)
- cope.L (COPI coat complex subunit epsilon L homeolog)
- cope.S (COPI coat complex subunit epsilon S homeolog)
- cldn18.S (claudin 18 S homeolog)
- krt18.L (keratin 18, type I, gene 1 L homeolog)
- krt55.L (keratin 55 L homeolog)
- cldn8.S (claudin 8, gene 1 S homeolog)
- krt222.S (keratin 222 S homeolog)
- prph.L (peripherin L homeolog)
- cldn15.L (claudin 15, gene 1 L homeolog)
- epb41l3.L (erythrocyte membrane protein band 4.1-like 3 L homeolog)
- krt12.5.L (keratin 12, gene 5 L homeolog)
- copb1.L (COPI coat complex subunit beta 1 L homeolog)
- krt9.L (keratin 9, gene 1 L homeolog)
- seh1l.S (SEH1 like nucleoporin S homeolog)
- krt19.S (keratin 19 S homeolog)
- neff1.S (neuronal intermediate filament family member 1 S homeolog)
- cldn17.3.S (claudin 17 gene 3 S homeolog)
- krt23.L (keratin 23 L homeolog)
- cltcl1.L (clathrin heavy chain like 1 L homeolog)
- cldn6.S (claudin 6, gene 1 S homeolog)
- sntb1.S (syntrophin, beta 1 (dystrophin-associated protein A1, 59kDa, basic component 1) S homeolog)
- snta1.S (syntrophin, alpha 1 S homeolog)
- copg1.L (COPI coat complex subunit gamma 1 L homeolog)
- copg1.S (COPI coat complex subunit gamma 1 S homeolog)
